Curated Gene Ontology annotations of one organism
Evidence codes: ISS sequence or structural similarity

cytoplasm (cellular component, GO:0005737)
- CRYAA (Alpha-crystallin A chain): located in, ISS

nucleus (cellular component, GO:0005634)
- CRYAA: located in, ISS

Organism: Tamandua mexicana
